Organism: Mus musculus
Source: Enrichr library MGI Mammalian Phenotype Level 4 2024
Set type: genes associated with a phenotype
Resource: http://www.informatics.jax.org/

Genes (13):
Angptl6, Cav1, Gadd45g, Grk5, Hrh3, Kcnab2, Lepr, Lmna, Nhlh2, Opn3, Prkn, Stat6, Thra

Gene set: Decreased Core Body Temperature MP:0011014
